# MGRN1

Organism: Homo sapiens
Source: miEAA, miRTarBase mature

microRNAs (33):
hsa-miR-6817-3p, hsa-miR-873-5p, hsa-miR-542-3p, hsa-miR-4433a-3p, hsa-miR-455-3p, hsa-miR-526b-5p, hsa-miR-4297, hsa-miR-6818-5p, hsa-miR-223-5p, hsa-miR-5581-5p, hsa-miR-143-5p, hsa-miR-942-5p, hsa-miR-3659, hsa-miR-6833-3p, hsa-miR-4666b, hsa-miR-6867-5p, hsa-miR-675-3p, hsa-miR-4768-5p, hsa-miR-6873-3p, hsa-miR-578, hsa-miR-4658, hsa-miR-4722-5p, hsa-miR-181d-5p, hsa-miR-455-5p, hsa-miR-2277-3p,
hsa-miR-574-5p, hsa-miR-6790-5p, hsa-miR-210-3p, hsa-miR-3944-5p, hsa-miR-648, hsa-miR-6840-5p, hsa-miR-744-5p, hsa-miR-1286
